Organism: Homo sapiens
Source: miEAA, GO Annotations indirect mature

microRNAs (85):
- hsa-let-7a-2-3p
- hsa-let-7a-5p
- hsa-let-7d-5p
- hsa-let-7g-3p
- hsa-miR-101-3p
- hsa-miR-106a-5p
- hsa-miR-106b-5p
- hsa-miR-1229-5p
- hsa-miR-1238-3p
- hsa-miR-1260b
- hsa-miR-1276
- hsa-miR-130a-3p
- hsa-miR-144-3p
- hsa-miR-15a-5p
- hsa-miR-15b-5p
- hsa-miR-16-5p
- hsa-miR-17-5p
- hsa-miR-190a-3p
- hsa-miR-195-5p
- hsa-miR-196a-5p
- hsa-miR-197-5p
- hsa-miR-20a-5p
- hsa-miR-222-3p
- hsa-miR-224-3p
- hsa-miR-26b-5p
- hsa-miR-297
- hsa-miR-298
- hsa-miR-302b-5p
- hsa-miR-302d-5p
- hsa-miR-3120-3p
- hsa-miR-3132
- hsa-miR-328-3p
- hsa-miR-3606-5p
- hsa-miR-3620-3p
- hsa-miR-3646
- hsa-miR-3662
- hsa-miR-3672
- hsa-miR-3688-3p
- hsa-miR-3908
- hsa-miR-3924
- hsa-miR-423-3p
- hsa-miR-424-3p
- hsa-miR-424-5p
- hsa-miR-4311
- hsa-miR-4484
- hsa-miR-4495
- hsa-miR-455-3p
- hsa-miR-4698
- hsa-miR-4709-3p
- hsa-miR-4786-5p
- hsa-miR-484
- hsa-miR-490-5p
- hsa-miR-497-5p
- hsa-miR-500a-5p
- hsa-miR-5011-5p
- hsa-miR-5093
- hsa-miR-520c-3p
- hsa-miR-522-3p
- hsa-miR-532-3p
- hsa-miR-545-5p
- hsa-miR-548a-3p
- hsa-miR-548ad-3p
- hsa-miR-548ar-3p
- hsa-miR-548az-3p
- hsa-miR-548e-3p
- hsa-miR-548f-3p
- hsa-miR-551b-5p
- hsa-miR-5582-3p
- hsa-miR-5584-5p
- hsa-miR-567
- hsa-miR-5696
- hsa-miR-579-3p
- hsa-miR-583
- hsa-miR-6073
- hsa-miR-6502-3p
- hsa-miR-6504-3p
- hsa-miR-664b-3p
- hsa-miR-670-3p
- hsa-miR-6780a-3p
- hsa-miR-6838-5p
- hsa-miR-6864-3p
- hsa-miR-6881-3p
- hsa-miR-7108-3p
- hsa-miR-7111-3p
- hsa-miR-944

microRNA set: PTB domain binding (GO:0051425)
